wnt4a
Danio rerio, FishEnrichr library GO Biological Process 2018

Set type: genes annotated to a Gene Ontology biological process

Genes (39):
abraa, abrab, apex1, arnt, arnt2, bmal1a, bmal1b, brca2, crebl2, ercc2, hivep3a, inpp5ka, inpp5kb, klf1, lef1, LOC101884037, mafga, mafgb, mef2aa, mxtx1, mybl2a, mybl2b, myrf, nfe2l3, nfyba,
nfybb, pitx3, pou5f3, runx1, sec13, setd3, si:ch73-386h18, tp53inp1, tp53inp2a, usp16, waca, wbp2, zgc:114119, znf143b
